Compounds and their targets, DGIdb
Organism: Homo sapiens

ERYTHROPOIESIS-STIMULATING AGENT: EPOR (TdgClinicalTrial)
EPOETIN DELTA: EPOR (agonist; ChEMBL)
EPOETIN THETA: EPOR (agonist; ChEMBL)
EFEPOETIN ALFA: EPOR (agonist; ChEMBL)
PEGINESATIDE ACETATE: EPOR (agonist; ChEMBL)
PEGINESATIDE: EPOR (agonist; ChEMBL, GuideToPharmacology, TTD, TdgClinicalTrial)
METHOXY POLYETHYLENE GLYCOL-EPOETIN BETA: EPOR (agonist; ChEMBL, TEND, TTD, TdgClinicalTrial)
TCMDC-124673: ERAP1 (DTC)
UMBELLIFERONE: ERAP1 (DTC); HSD17B10 (DTC)
COMPOUND 3V [PMID: 27390066]: ERAP1 (inhibitor; GuideToPharmacology); ERAP2 (inhibitor; GuideToPharmacology)
COMPOUND 2G [PMID: 27390066]: ERAP2 (inhibitor; GuideToPharmacology); ERAP1 (inhibitor; GuideToPharmacology)
COMPOUND 17 [PMID: 23916253]: ERAP2 (inhibitor; GuideToPharmacology); ERAP1 (inhibitor; GuideToPharmacology); LNPEP (inhibitor; GuideToPharmacology)
HSP90 INHIBITOR: ERBB2 (CGI)
LHRH analogues or antagonist: ERBB2 (CGI); ESR1 (CGI)
AKTI-1/2: ERBB2 (CIViC)
CARBOPLATIN/PACLITAXEL REGIMEN: ERBB2 (CIViC)
NAKIJIQUINONES G: ERBB2 (DTC)
NAKIJIQUINONE I: ERBB2 (DTC)
NAKIJIQUINONES H: ERBB2 (DTC)
VACCINE ADJUVANT: ERBB2 (NCI)
ANTHRAQUINONE: ERBB2 (NCI); RXRA (DTC)
Carboplatin-Taxol Regimen: ERBB2 (OncoKB)
VM-206: ERBB2 (TTD)
HER2p63-71 peptide vaccine: ERBB2 (TTD)
NELIPEPIMUT-S: ERBB2 (TTD)
PF-05280014: ERBB2 (TTD)
HER2-TARGETED LIPOSOMAL DOXORUBICIN HYDROCHLORIDE MM-302: ERBB2 (TTD)
ANTI-HER2 ANTIBODY-DRUG CONJUGATE MEDI4276: ERBB2 (TTD)
Zemab: ERBB2 (TTD)
AGN-208397: ERBB2 (TTD)
CART-HER-2: ERBB2 (TTD)
HER2 ECD+TM VIRUS-LIKE REPLICON PARTICLES VACCINE AVX901: ERBB2 (TTD)
Trastuzumab biosimilar: ERBB2 (TTD)
Her2-targeted autologous T-cell therapy: ERBB2 (TTD)
HER2-specific T cells: ERBB2 (TTD)
Anti-HER2 CAR-T: ERBB2 (TTD)
GLYCOOPTIMIZED TRASTUZUMAB-GEX: ERBB2 (TTD)
LAPULEUCEL-T: ERBB2 (TTD)
HER2/neu peptide vaccine: ERBB2 (TTD)
HER-2 Protein AutoVac: ERBB2 (TTD)
